Organism: Homo sapiens
Source: TFLink, small- and large-scale evidence (part 1 of 4)

Targets (10982):
AAAS, AACS, AADACL3, AADAT, AAGAB, AAMDC, AAMP, AANAT, AAR2, AARS1, AARS2, AARSD1, AASDH, AASS, AATF, ABCA1, ABCA13, ABCA3, ABCA4, ABCA5, ABCA7, ABCA9, ABCB1, ABCB10, ABCB11,
ABCB7, ABCB8, ABCB9, ABCC10, ABCC11, ABCC4, ABCC5, ABCD3, ABCD4, ABCE1, ABCF1, ABCF2, ABCF3, ABCG4, ABHD10, ABHD11, ABHD12, ABHD12B, ABHD13, ABHD14A, ABHD14A-ACY1, ABHD14B, ABHD15, ABHD17B, ABHD18,
ABHD3, ABHD4, ABHD6, ABHD8, ABI1, ABI2, ABI3BP, ABITRAM, ABL1, ABL2, ABLIM1, ABLIM2, ABLIM3, ABRA, ABRAXAS1, ABRAXAS2, ABT1, ABTB1, ABTB2, ACAA1, ACAA2, ACACA, ACACB, ACAD10, ACAD11,
ACAD8, ACAD9, ACADL, ACADSB, ACADVL, ACAP1, ACAP2, ACAT1, ACAT2, ACBD3, ACBD5, ACBD6, ACBD7, ACER1, ACER2, ACER3, ACIN1, ACKR2, ACLY, ACO1, ACO2, ACOT11, ACOT12, ACOT13, ACOT6,
ACOT8, ACOX1, ACOX3, ACP1, ACP2, ACP6, ACP7, ACSF2, ACSF3, ACSL1, ACSL3, ACSL4, ACSL6, ACSM3, ACSS2, ACSS3, ACTB, ACTG2, ACTL6A, ACTL6B, ACTL7A, ACTL8, ACTL9, ACTMAP, ACTN1,
ACTN3, ACTN4, ACTR10, ACTR1A, ACTR1B, ACTR2, ACTR3, ACTR3B, ACTR3C, ACTR5, ACTR6, ACTR8, ACVR1, ACVR1B, ACVR1C, ACVR2A, ACVRL1, ACY1, ACYP1, ACYP2, ADAD2, ADAM10, ADAM17, ADAM22, ADAM29,
ADAM9, ADAMTS1, ADAMTS12, ADAMTS13, ADAMTS15, ADAMTS16, ADAMTS19, ADAMTS2, ADAMTS20, ADAMTS3, ADAMTS4, ADAMTS6, ADAMTS7, ADAMTS8, ADAMTSL4, ADAP1, ADAP2, ADAR, ADARB1, ADAT2, ADAT3, ADCK1, ADCK5, ADCY10, ADCY2,
ADCY5, ADCY6, ADD1, ADD3, ADGRA1, ADGRA3, ADGRB1, ADGRB3, ADGRE1, ADGRE3, ADGRF1, ADGRF2P, ADGRF3, ADGRF4, ADGRF5, ADGRG6, ADGRL3, ADGRL4, ADGRV1, ADH1A, ADH1B, ADH1C, ADH5, ADH7, ADHFE1,
ADIG, ADIPOQ, ADIPOR2, ADK, ADM, ADM2, ADNP, ADO, ADORA2A, ADORA3, ADPGK, ADPRHL1, ADPRM, ADPRS, ADRB1, ADRM1, ADSL, ADSS2, AEN, AFAP1, AFDN, AFF1, AFF3, AFF4, AFG1L,
AFG2A, AFG2B, AFG3L2, AFM, AFMID, AFP, AFTPH, AGA, AGBL2, AGBL3, AGBL4, AGFG1, AGFG2, AGGF1, AGK, AGL, AGMO, AGO1, AGO2, AGO4, AGPAT5, AGPS, AGR3, AGTPBP1, AGTR1,
AGXT2, AHCTF1, AHCY, AHCYL1, AHCYL2, AHI1, AHNAK, AHR, AHSA1, AHSA2P, AICDA, AIDA, AIFM1, AIFM2, AIFM3, AIG1, AIM2, AIMP2, AIRIM, AJUBA, AK1, AK2, AK4, AK5, AK7,
AKAP1, AKAP10, AKAP12, AKAP13, AKAP17A, AKAP19, AKAP4, AKAP6, AKAP7, AKAP8, AKAP8L, AKAP9, AKIP1, AKIRIN1, AKR1A1, AKR1C3, AKR1C4, AKR1D1, AKR1E2, AKR7A2, AKT2, AKT3, AKTIP, ALAD, ALAS1,
ALDH16A1, ALDH18A1, ALDH1A1, ALDH1A2, ALDH1B1, ALDH1L2, ALDH2, ALDH3A1, ALDH3A2, ALDH4A1, ALDH5A1, ALDH6A1, ALDH7A1, ALDOA, ALG1, ALG10B, ALG11, ALG12, ALG14, ALG2, ALG3, ALG5, ALG6, ALG8, ALG9,
ALKBH1, ALKBH2, ALKBH3, ALKBH4, ALKBH5, ALKBH6, ALKBH8, ALMS1, ALOX15, ALOX15B, ALPP, ALS2, ALYREF, AMACR, AMBN, AMBRA1, AMD1, AMDHD1, AMDHD2, AMER1, AMER3, AMH, AMIGO1, AMIGO2, AMN,
AMN1, AMOTL1, AMPD1, AMPD3, AMT, AMY2B, AMZ2, ANAPC1, ANAPC10, ANAPC11, ANAPC13, ANAPC15, ANAPC16, ANAPC2, ANAPC4, ANAPC5, ANAPC7, ANG, ANGEL1, ANGEL2, ANGPTL1, ANGPTL2, ANGPTL4, ANGPTL5, ANGPTL6,
ANGPTL8, ANK2, ANKAR, ANKDD1A, ANKDD1B, ANKFN1, ANKFY1, ANKHD1, ANKHD1-EIF4EBP3, ANKIB1, ANKK1, ANKLE2, ANKMY2, ANKRA2, ANKRD1, ANKRD10, ANKRD11, ANKRD12, ANKRD13A, ANKRD13B, ANKRD13C, ANKRD13C-DT, ANKRD13D, ANKRD16, ANKRD17,
ANKRD18A, ANKRD18B, ANKRD2, ANKRD22, ANKRD23, ANKRD24, ANKRD26, ANKRD28, ANKRD29, ANKRD31, ANKRD33, ANKRD33B, ANKRD36, ANKRD36B, ANKRD36C, ANKRD37, ANKRD39, ANKRD40, ANKRD40CL, ANKRD42, ANKRD46, ANKRD49, ANKRD50, ANKRD52, ANKRD54,
ANKRD55, ANKRD66, ANKRD7, ANKRD9, ANKS1A, ANKS1B, ANKS3, ANKUB1, ANKZF1, ANLN, ANO10, ANO6, ANO8, ANOS1, ANP32A, ANP32E, ANTXRL, ANXA2R, ANXA3, ANXA4, ANXA5, ANXA6, ANXA7, AOAH, AOPEP,
AP1AR, AP1G1, AP1M1, AP1M2, AP1S1, AP1S2, AP2A1, AP2A2, AP2B1, AP2S1, AP3B1, AP3D1, AP3M1, AP3M2, AP3S1, AP3S2, AP4B1, AP4E1, AP4M1, AP4S1, AP5M1, AP5S1, AP5Z1, APAF1, APBA1,
APBA3, APBB1IP, APBB2, APBB3, APC, APC2, APELA, APEX1, APEX2, API5, APIP, APLF, APLP2, APMAP, APOBEC4, APOC4, APOH, APOL2, APOL6, APOLD1, APOM, APP, APPBP2, APPL1, APPL2,
APRT, APTX, AQP10, AQP3, AQP4, AQP7, AQR, ARAP1, ARAP2, ARAP3, ARB2A, ARC, ARCN1, AREG, AREL1, ARF1, ARF4, ARF6, ARFGAP1, ARFGEF1, ARFGEF2, ARFGEF3, ARFIP1, ARFIP2, ARFRP1,
ARG2, ARGLU1, ARHGAP1, ARHGAP12, ARHGAP19, ARHGAP21, ARHGAP22, ARHGAP24, ARHGAP26, ARHGAP28, ARHGAP29, ARHGAP32, ARHGAP33, ARHGAP39, ARHGAP4, ARHGAP40, ARHGAP42, ARHGAP44, ARHGAP45, ARHGAP5, ARHGDIA, ARHGEF1, ARHGEF10, ARHGEF10L, ARHGEF12,
ARHGEF18, ARHGEF2, ARHGEF25, ARHGEF28, ARHGEF3, ARHGEF37, ARHGEF38, ARHGEF40, ARID1A, ARID1B, ARID2, ARID3A, ARID3B, ARID3C, ARID4A, ARID4B, ARIH1, ARIH2, ARIH2OS, ARK2N, ARL1, ARL13B, ARL14EP, ARL15, ARL16,
ARL2, ARL2-SNX15, ARL2BP, ARL3, ARL4A, ARL4C, ARL4D, ARL5A, ARL5B, ARL6, ARL6IP1, ARL6IP5, ARL6IP6, ARL8B, ARLN, ARMC1, ARMC10, ARMC12, ARMC2, ARMC3, ARMC5, ARMC6, ARMC7, ARMC8, ARMC9,
ARMCX1, ARMCX2, ARMCX3, ARMCX4, ARMCX5, ARMCX6, ARMH2, ARMH3, ARMH4, ARMS2, ARPC1A, ARPC1B, ARPC2, ARPC3, ARPC4, ARPC4-TTLL3, ARPC5, ARPC5L, ARPP21, ARRB2, ARRDC1, ARRDC2, ARRDC3, ARRDC4, ARSB,
ARSD, ARSH, ARSJ, ARSK, ART3, ARV1, AS3MT, ASAH1, ASAP1, ASAP2, ASB13, ASB16, ASB3, ASB4, ASB5, ASB6, ASB7, ASB8, ASCC3, ASCL5, ASDURF, ASF1A, ASF1B, ASGR2, ASH1L,
ASL, ASNS, ASNSD1, ASPA, ASPH, ASPHD1, ASPHD2, ASPM, ASPSCR1, ASTN2, ASXL1, ASXL2, ASXL3, ATAD1, ATAD2, ATAD2B, ATAD3A, ATAD3B, ATAD5, ATCAY, ATE1, ATF1, ATF2, ATF3, ATF4,
ATF5, ATF6, ATF6B, ATF7-NPFF, ATG10, ATG101, ATG12, ATG13, ATG14, ATG16L1, ATG16L2, ATG2A, ATG2B, ATG3, ATG4A, ATG4B, ATG4C, ATG4D, ATG5, ATG7, ATG9A, ATG9B, ATIC, ATL1, ATL2,
ATL3, ATM, ATN1, ATOH7, ATOSA, ATOSB, ATP10A, ATP10D, ATP11A, ATP11B, ATP13A1, ATP13A2, ATP13A3, ATP13A4, ATP13A5, ATP1B2, ATP23, ATP2A2, ATP2B1, ATP2C2, ATP4A, ATP5F1A, ATP5F1B, ATP5F1C, ATP5F1D,
ATP5F1E, ATP5IF1, ATP5MC1, ATP5MC2, ATP5MC3, ATP5ME, ATP5MF-PTCD1, ATP5MG, ATP5MJ, ATP5MK, ATP5PD, ATP5PF, ATP5PO, ATP6AP1, ATP6AP1L, ATP6AP2, ATP6V0A1, ATP6V0A2, ATP6V0A4, ATP6V0B, ATP6V0D1, ATP6V0D2, ATP6V0E1, ATP6V1A, ATP6V1B2,
ATP6V1C1, ATP6V1C2, ATP6V1D, ATP6V1E1, ATP6V1E2, ATP6V1F, ATP6V1G1, ATP6V1H, ATP7A, ATP7B, ATP8A1, ATP8B1, ATP8B2, ATP8B3, ATP9A, ATP9B, ATPAF1, ATPAF2, ATPSCKMT, ATR, ATRAID, ATRIP, ATRN, ATRNL1, ATRX,
ATXN1, ATXN1L, ATXN2, ATXN2L, ATXN3, ATXN7, ATXN7L1, ATXN7L3, AUH, AUNIP, AUP1, AURKA, AURKAIP1, AURKB, AURKC, AVL9, AVPI1, AVPR1A, AVPR1B, AXDND1, AXIN1, AXIN2, AXL, AZI2, AZIN1,
B2M, B3GALNT1, B3GALNT2, B3GALT5, B3GALT6, B3GAT3, B3GNT2, B3GNT4, B4GALNT2, B4GALT1, B4GALT2, B4GALT4, B4GALT5, B4GALT6, B4GALT7, B4GAT1, B9D1, BABAM2, BACE1, BAD, BAG1, BAG2, BAG4, BAG5, BAG6,
BAHCC1, BAIAP2L1, BAK1, BANF1, BANK1, BAP1, BARD1, BATF2, BAX, BAZ1B, BAZ2B, BBIP1, BBOF1, BBOX1, BBS1, BBS10, BBS12, BBS5, BBS7, BBS9, BBX, BCAM, BCAN, BCAP29, BCAR3,
BCAS2, BCAS3, BCAS4, BCAT1, BCAT2, BCCIP, BCDIN3D, BCHE, BCKDHA, BCKDHB, BCKDK, BCL11A, BCL2, BCL2L1, BCL2L10, BCL2L12, BCL2L13, BCL3, BCL6, BCL7C, BCLAF1, BDH1, BDKRB2, BECN1, BECN2,
BEGAIN, BEND6, BEST4, BET1, BET1L, BEX3, BFAR, BFSP1, BFSP2, BHLHE40, BHLHE41, BICC1, BICD1, BICD2, BICDL1, BICDL2, BICRA, BICRAL, BIN2, BIRC2, BIRC3, BIRC5, BIRC6, BIRC7, BIVM,
BIVM-ERCC5, BKGD, BLACE, BLCAP, BLID, BLK, BLM, BLMH, BLNK, BLOC1S1, BLOC1S2, BLOC1S3, BLOC1S4, BLOC1S5, BLOC1S5-TXNDC5, BLOC1S6, BLTP1, BLTP3A, BLTP3B, BLVRA, BLVRB, BLZF1, BMAL2, BMERB1, BMP1,
BMP2, BMP2K, BMP4, BMP5, BMP8A, BMP8B, BMPER, BMPR1B, BMPR2, BMS1, BNC1, BNIP1, BNIP2, BNIP3, BNIP3L, BNIPL, BOD1, BOD1L1, BOLA1, BOLA3, BOP1, BORA, BORCS6, BORCS7, BORCS7-ASMT,
BORCS8, BPGM, BPHL, BPIFA2, BPIFB4, BPNT2, BPTF, BRAF, BRAP, BRCA1, BRCA2, BRCC3, BRD2, BRD3, BRD3OS, BRD4, BRD9, BRDT, BRF1, BRF2, BRI3, BRI3BP, BRICD5, BRINP1, BRINP2,
BRINP3, BRIP1, BRIX1, BRK1, BRMS1, BRMS1L, BROX, BRPF1, BRPF3, BRSK1, BRSK2, BRWD1, BRWD3, BSDC1, BSG, BSN, BST2, BSX, BTAF1, BTBD1, BTBD10, BTBD18, BTBD19, BTBD2, BTBD6,
BTBD8, BTBD9, BTC, BTD, BTF3, BTF3L4, BTG1, BTG2, BTG4, BTK, BTN1A1, BTN3A1, BTN3A2, BTN3A3, BTNL3, BTNL8, BTNL9, BTRC, BUB1, BUB1B, BUB3, BUD13, BUD23, BUD31, BYSL,
BZW1, BZW2, C10orf120, C10orf143, C10orf53, C10orf55, C10orf90, C11orf24, C11orf65, C11orf68, C11orf71, C11orf91, C11orf96, C11orf97, C11orf98, C12orf42, C12orf43, C12orf76, C14orf119, C15orf40, C15orf61, C15orf62, C16orf46, C16orf54, C16orf95,
C17orf100, C17orf107, C17orf75, C18orf32, C18orf54, C18orf63, C19orf12, C19orf18, C19orf33, C19orf38, C19orf44, C19orf47, C19orf48P, C19orf53, C19orf73, C19orf85, C1D, C1GALT1, C1GALT1C1L, C1orf116, C1orf122, C1orf141, C1orf159, C1orf167, C1orf174,
C1orf21, C1orf226, C1orf232, C1orf35, C1orf50, C1orf52, C1orf53, C1orf54, C1orf56, C1orf74, C1orf87, C1QA, C1QBP, C1QL2, C1QTNF12, C1RL, C2, C20orf141, C20orf144, C20orf173, C20orf203, C20orf204, C21orf58, C22orf15, C22orf23,
C22orf31, C22orf46P, C2CD2, C2CD2L, C2CD3, C2CD4D, C2CD5, C2orf15, C2orf42, C2orf66, C2orf69, C2orf76, C2orf81, C2orf92, C3, C3orf22, C3orf38, C3orf62, C3orf70, C3orf86P, C4BPA, C4BPB, C4orf33, C4orf46, C5,
C5AR1, C5AR2, C5orf15, C5orf22, C5orf24, C5orf34, C5orf52, C5orf63, C5orf67, C6, C6orf120, C6orf132, C6orf52, C6orf58, C6orf62, C6orf89, C7orf25, C7orf33, C7orf57, C8G, C8orf44, C8orf48, C8orf58, C8orf76, C8orf82,
C8orf88, C9, C9orf40, C9orf43, C9orf72, C9orf78, C9orf85, CA1, CA11, CA13, CA14, CA3, CA7, CA9, CAAP1, CAB39, CAB39L, CABCOCO1, CABIN1, CABLES2, CABYR, CACNA1A, CACNA1D, CACNA1E, CACNA1G,
CACNA1S, CACNA2D1, CACNB4, CACTIN, CACUL1, CACYBP, CAD, CADM3, CADM4, CADPS, CADPS2, CAGE1, CALB1, CALB2, CALCA, CALCOCO1, CALCOCO2, CALCR, CALHM3, CALHM6, CALM1, CALM2, CALM3, CALN1, CALR,
CALR3, CALU, CALY, CAMK1, CAMK2B, CAMK2D, CAMK2G, CAMK2N2, CAMKMT, CAMLG, CAMSAP1, CAMSAP2, CAMSAP3, CAMTA1, CAMTA2, CAND1, CANT1, CANX, CAP1, CAP2, CAPG, CAPN10, CAPN13, CAPN3, CAPN7,
CAPN9, CAPNS1, CAPRIN1, CAPRIN2, CAPS2, CAPZA1, CAPZA2, CAPZB, CARD14, CARD18, CARF, CARINH, CARM1, CARMIL1, CARMIL3, CARNMT1, CARS2, CARTPT, CASC3, CASK, CASKIN2, CASP1, CASP12, CASP2, CASP6,
CASP7, CASP8, CASP9, CASS4, CAST, CASTOR3P, CASZ1, CAT, CATIP, CATSPER3, CATSPERB, CATSPERD, CATSPERE, CATSPERG, CATSPERT, CAV1, CAV2, CAVIN1, CAVIN3, CBARP, CBFA2T2, CBFA2T3, CBFB, CBLB, CBLC,
CBLIF, CBLL1, CBLL2, CBLN2, CBR1, CBR3, CBR4, CBX1, CBX3, CBX4, CBX5, CBX8, CBY1, CBY3, CC2D1A, CC2D1B, CC2D2A, CCAR1, CCAR2, CCDC102A, CCDC102B, CCDC107, CCDC112, CCDC117, CCDC121,
CCDC122, CCDC124, CCDC125, CCDC126, CCDC127, CCDC13, CCDC134, CCDC136, CCDC137, CCDC138, CCDC140, CCDC141, CCDC146, CCDC148, CCDC149, CCDC15, CCDC150, CCDC152, CCDC157, CCDC159, CCDC163, CCDC167, CCDC169, CCDC174, CCDC175,
CCDC177, CCDC179, CCDC18, CCDC181, CCDC186, CCDC187, CCDC188, CCDC191, CCDC192, CCDC194, CCDC22, CCDC25, CCDC27, CCDC28A, CCDC28A-AS1, CCDC3, CCDC32, CCDC34, CCDC38, CCDC40, CCDC42, CCDC43, CCDC47, CCDC57, CCDC59,
CCDC6, CCDC61, CCDC62, CCDC66, CCDC7, CCDC71L, CCDC73, CCDC77, CCDC8, CCDC80, CCDC81, CCDC82, CCDC83, CCDC86, CCDC87, CCDC88A, CCDC88B, CCDC88C, CCDC9, CCDC90B, CCDC92, CCDC93, CCDC97, CCDC9B, CCER2,
CCHCR1, CCIN, CCKAR, CCL17, CCL2, CCL21, CCL24, CCL25, CCL26, CCL27, CCL28, CCM2L, CCN1, CCN2, CCN3, CCN4, CCN5, CCN6, CCNA2, CCNB1, CCNB3, CCNC, CCND3, CCNDBP1, CCNG1,
CCNG2, CCNH, CCNI, CCNJ, CCNJL, CCNK, CCNL1, CCNL2, CCNQ, CCNT1, CCNT2, CCNY, CCNYL1, CCP110, CCPG1, CCR2, CCR6, CCR8, CCR9, CCRL2, CCS, CCSER1, CCSER2, CCT2, CCT3,
CCT4, CCT5, CCT6A, CCT6B, CCT7, CCT8, CCZ1B, CD101, CD109, CD160, CD164, CD180, CD1B, CD209, CD22, CD226, CD244, CD28, CD2AP, CD2BP2, CD300A, CD300H, CD300LD, CD300LF, CD300LG,
CD320, CD34, CD36, CD37, CD38, CD4, CD44, CD46, CD5, CD55, CD58, CD59, CD6, CD63, CD68, CD70, CD72, CD74, CD79A, CD80, CD81, CD82, CD84, CD8A, CD9,
CDA, CDADC1, CDC123, CDC14A, CDC16, CDC20, CDC20B, CDC23, CDC25A, CDC25B, CDC25C, CDC26, CDC27, CDC34, CDC40, CDC42, CDC42BPA, CDC42BPB, CDC42EP2, CDC42EP4, CDC42SE1, CDC45, CDC50A, CDC5L, CDC6,
CDC7, CDC73, CDCA3, CDCA4, CDCA5, CDCA7, CDCA7L, CDCA8, CDCP1, CDH10, CDH11, CDH17, CDH18, CDH2, CDH3, CDH6, CDHR3, CDIN1, CDIP1, CDK1, CDK11A, CDK11B, CDK12, CDK13, CDK15,
CDK20, CDK2AP1, CDK2AP2, CDK3, CDK4, CDK5R1, CDK5R2, CDK5RAP1, CDK5RAP2, CDK5RAP3, CDK6, CDK7, CDK8, CDKAL1, CDKL1, CDKL2, CDKL3, CDKL5, CDKN2AIP, CDKN2C, CDKN2D, CDKN3, CDNF, CDON, CDR2,
CDS1, CDS2, CDV3, CDX4, CDYL, CDYL2, CEACAM16, CEACAM8, CEBPB, CEBPE, CEBPZ, CEBPZOS, CECR2, CELA2B, CELA3B, CELF1, CELF5, CELF6, CELSR3, CEMIP, CEMIP2, CEMP1, CENATAC, CENPA, CENPC,
CENPE, CENPF, CENPH, CENPI, CENPK, CENPL, CENPM, CENPO, CENPP, CENPQ, CENPS, CENPS-CORT, CENPT, CENPU, CENPV, CENPW, CEP104, CEP112, CEP120, CEP126, CEP131, CEP135, CEP15, CEP152, CEP162,
CEP164, CEP170B, CEP19, CEP192, CEP250, CEP290, CEP295, CEP295NL, CEP350, CEP43, CEP44, CEP55, CEP57, CEP57L1, CEP63, CEP68, CEP70, CEP76, CEP78, CEP83, CEP85, CEP85L, CEP89, CEP95, CEPT1,
CERCAM, CERK, CERKL, CERS4, CERS5, CERS6, CES2, CES4A, CETN2, CETN3, CFAP144, CFAP157, CFAP184, CFAP20, CFAP206, CFAP20DC, CFAP210, CFAP221, CFAP263, CFAP276, CFAP298, CFAP298-TCP10L, CFAP299, CFAP300, CFAP36,
CFAP410, CFAP418, CFAP43, CFAP45, CFAP47, CFAP52, CFAP54, CFAP57, CFAP61, CFAP68, CFAP69, CFAP70, CFAP74, CFAP77, CFAP95, CFAP96, CFAP97, CFAP97D1, CFAP97D2, CFAP99, CFDP1, CFH, CFL2, CFLAR, CGAS,
CGB7, CGGBP1, CGNL1, CGREF1, CGRRF1, CHAC1, CHAC2, CHAF1A, CHAMP1, CHCHD1, CHCHD2, CHCHD3, CHCHD4, CHCHD5, CHCHD6, CHCHD7, CHCT1, CHD1, CHD1L, CHD2, CHD3, CHD4, CHD6, CHD7, CHD8,
CHD9, CHEK1, CHEK2, CHERP, CHFR, CHGB, CHIC1, CHIC2, CHID1, CHKA, CHL1, CHLSN, CHML, CHMP1A, CHMP1B, CHMP2A, CHMP2B, CHMP3, CHMP4A, CHMP4B, CHMP4C, CHMP5, CHMP7, CHN1, CHN2,
CHORDC1, CHP1, CHPF, CHPF2, CHRAC1, CHRDL1, CHRM1, CHRM2, CHRNA10, CHRNA5, CHRNA9, CHRNB3, CHRNE, CHST12, CHST3, CHST4, CHST6, CHST9, CHSY1, CHSY3, CHTF8, CHTOP, CHUK, CHURC1, CHURC1-FNTB,
CIAO1, CIAO2A, CIAO2B, CIAO3, CIAPIN1, CIART, CIB3, CIBAR1, CIDEC, CILK1, CIMAP1C, CIMAP1D, CIMAP3, CIMIP5, CINP, CIP2A, CIPC, CIRBP, CIRSR, CISD1, CISD2, CIT, CITED2, CITED4, CIZ1,
CKAP2, CKAP2L, CKAP5, CKLF, CKLF-CMTM1, CKM, CKS1B, CKS2, CLASP1, CLASP2, CLASRP, CLBA1, CLC, CLCA1, CLCA2, CLCC1, CLCN2, CLCN3, CLCN4, CLCN5, CLCN6, CLCN7, CLDN12, CLDN14, CLDN16,
CLDN18, CLDN24, CLDN25, CLDN3, CLDN34, CLDN5, CLDN6, CLDND1, CLEC16A, CLEC19A, CLEC1A, CLEC20A, CLEC2L, CLEC4G, CLEC5A, CLHC1, CLIC3, CLIC4, CLIC5, CLIC6, CLINT1, CLIP1, CLIP2, CLIP3, CLIP4,
CLK1, CLK2, CLK3, CLLU1, CLMP, CLN3, CLN5, CLN6, CLN8, CLNS1A, CLOCK, CLP1, CLPB, CLPS, CLPSL1, CLPTM1, CLPTM1L, CLPX, CLRN3, CLSPN, CLSTN1, CLTA, CLTB, CLTC, CLTCL1,
CLU, CLUH, CLUL1, CLXN, CMC1, CMC2, CMC4, CMIP, CMKLR1, CMPK1, CMPK2, CMSS1, CMTM1, CMTM3, CMTR1, CMTR2, CNBD1, CNBD2, CNBP, CNDP2, CNGA1, CNGA4, CNIH1, CNIH3, CNIH4,
CNKSR1, CNN1, CNN2, CNN3, CNNM2, CNOT1, CNOT10, CNOT11, CNOT2, CNOT4, CNOT6, CNOT6L, CNOT7, CNOT8, CNOT9, CNPPD1, CNPY1, CNPY2, CNPY3, CNPY4, CNRIP1, CNST, CNTD1, CNTN2, CNTN4,
CNTN5, CNTNAP2, CNTNAP5, CNTRL, CNTROB, COA1, COA3, COA4, COA5, COA6, COA7, COA8, COASY, COBL, COG2, COG3, COG4, COG5, COG6, COG7, COG8, COIL, COL11A1, COL12A1, COL18A1,
COL19A1, COL1A2, COL21A1, COL23A1, COL24A1, COL25A1, COL26A1, COL27A1, COL28A1, COL4A1, COL4A4, COL6A1, COL6A6, COL7A1, COL8A1, COL8A2, COL9A1, COLEC10, COLGALT1, COLQ, COMMD1, COMMD10, COMMD2, COMMD3, COMMD3-BMI1,
COMMD4, COMMD6, COMMD7, COMMD8, COMMD9, COMT, COMTD1, COP1, COPA, COPB1, COPB2, COPE, COPG1, COPG2, COPRS, COPS2, COPS3, COPS4, COPS5, COPS6, COPS7A, COPS7B, COPS8, COPZ1, COQ10A,
COQ10B, COQ4, COQ5, COQ6, COQ7, COQ8A, COQ8B, COQ9, CORIN, CORO1A, CORO1C, CORO7, COX10, COX11, COX14, COX15, COX16, COX18, COX19, COX20, COX4I1, COX5A, COX5B, COX6A1, COX7A2,
COX7A2L, COX7B2, COX7C, COX8A, COXFA4, COXFA4L3, CP, CPA4, CPAMD8, CPAP, CPD, CPE, CPEB2, CPEB3, CPEB4, CPED1, CPLANE1, CPLANE2, CPN2, CPNE1, CPNE3, CPQ, CPSF1, CPSF2, CPSF3,
CPSF4, CPSF6, CPSF7, CR1, CR2, CRACD, CRACDL, CRADD, CRAMP1, CRAT, CRBN, CREB1, CREB3, CREB3L2, CREB3L3, CREB3L4, CREB5, CREBBP, CREBL2, CREBRF, CREBZF, CREG1, CREG2, CRELD1, CRELD2,
CREM, CRHBP, CRIP2, CRIPAK, CRISP2, CRKL, CRLF2, CRLF3, CRLS1, CRMP1, CRNKL1, CRNN, CROT, CRPPA, CRTAM, CRTAP, CRTC1, CRTC2, CRTC3, CRY1, CRYAB, CRYBA1, CRYBG1, CRYBG3, CRYGA,
CRYGN, CRYGS, CRYL1, CSAD, CSE1L, CSGALNACT1, CSGALNACT2, CSKMT, CSMD1, CSMD3, CSNK1A1, CSNK1D, CSNK1E, CSNK1G1, CSNK1G2, CSNK1G3, CSNK2A1, CSNK2A2, CSNK2B, CSPP1, CSRNP3, CST11, CST5, CST8, CST9L,
CSTB, CSTF1, CSTF2, CSTF2T, CSTF3, CSTPP1, CTAGE1, CTBP1, CTBP2, CTBS, CTC1, CTCF, CTDNEP1, CTDP1, CTDSP1, CTDSP2, CTDSPL, CTDSPL2, CTF1, CTH, CTHRC1, CTIF, CTLA4, CTNNA1, CTNNA2,
CTNNBIP1, CTNNBL1, CTNND1, CTNND2, CTNS, CTPS1, CTR9, CTRB1, CTRB2, CTSA, CTSC, CTSD, CTSF, CTSG, CTSK, CTSW, CTTN, CTTNBP2, CTTNBP2NL, CTU1, CTU2, CTXND2, CUEDC1, CUEDC2, CUL2,
CUL3, CUL4A, CUL4B, CUL5, CUL7, CUL9, CUTA, CUX1, CWC15, CWC22, CWC25, CWC27, CWF19L1, CWF19L2, CXCL1, CXCL10, CXCL13, CXCL2, CXCL3, CXCL5, CXCL8, CXCL9, CXorf38, CXorf58, CXXC4,
CYB561, CYB561A3, CYB561D1, CYB561D2, CYB5A, CYB5B, CYB5D1, CYB5D2, CYB5R4, CYB5R5, CYBA, CYBC1, CYCS, CYP11A1, CYP19A1, CYP1B1, CYP20A1, CYP24A1, CYP27C1, CYP2B6, CYP2E1, CYP2J2, CYP2R1, CYP2U1, CYP39A1,
CYP46A1, CYP4B1, CYP4F2, CYP4F22, CYP4F8, CYP4V2, CYP51A1, CYREN, CYRIA, CYTH1, CYTH3, CYTIP, CZIB, D2HGDH, DAAM1, DAAM2, DAB1, DAB2, DACT2, DAD1, DAGLB, DALRD3, DAND5, DAO, DAP,
DAP3, DAPK1, DAPK2, DAPK3, DAPL1, DAPP1, DARS1, DARS2, DAW1, DAZAP1, DAZL, DBF4, DBF4B, DBI, DBNDD2, DBNL, DBP, DBT, DCAF1, DCAF11, DCAF12, DCAF12L1, DCAF13, DCAF15, DCAF16,
DCAF17, DCAF4, DCAF4L2, DCAF5, DCAF6, DCAF7, DCAF8, DCAKD, DCBLD2, DCDC2, DCHS2, DCK, DCLK2, DCLK3, DCLRE1A, DCLRE1B, DCLRE1C, DCP1A, DCP1B, DCP2, DCPH1, DCSTAMP, DCTN1, DCTN2, DCTN4,
DCTN5, DCTN6, DCUN1D1, DCUN1D2, DCUN1D3, DCUN1D4, DCUN1D5, DDA1, DDB1, DDB2, DDHD1, DDI1, DDI2, DDIT3, DDIT4, DDN, DDOST, DDX1, DDX10, DDX17, DDX18, DDX19A, DDX19B, DDX21, DDX23,
DDX24, DDX25, DDX27, DDX28, DDX31, DDX39A, DDX3X, DDX4, DDX41, DDX42, DDX43, DDX46, DDX47, DDX49, DDX50, DDX51, DDX52, DDX53, DDX54, DDX55, DDX59, DDX6, DDX60L, DECR1, DECR2,
DEDD, DEDD2, DEF6, DEF8, DEFB115, DEFB116, DEFB118, DEFB121, DEFB124, DEFB127, DEFB128, DEFB131B, DEFB132, DEK, DELE1, DELEC1, DEMA1, DENND1A, DENND1B, DENND2A, DENND2B, DENND2C, DENND4A, DENND4C, DENND5A,
DENND6A, DENND6B, DENR, DEPDC1, DEPDC1B, DEPDC4, DEPDC5, DEPTOR, DERL1, DERL2, DERL3, DERPC, DESI1, DESI2, DEXI, DFFA, DFFB, DGAT1, DGAT2, DGCR6L, DGCR8, DGKB, DGKD, DGKE, DGUOK,
DHCR7, DHDDS, DHDH, DHFR2, DHODH, DHPS, DHRS1, DHRS13, DHRS3, DHRS7B, DHTKD1, DHX15, DHX29, DHX30, DHX33, DHX34, DHX35, DHX36, DHX37, DHX40, DHX57, DHX58, DHX8, DHX9, DIAPH1,
DIAPH2, DIAPH3, DICER1, DIDO1, DIMT1, DIO1, DIO2, DIP2A, DIP2B, DIPK1A, DIPK2B, DIRAS1, DIRAS2, DIRAS3, DIS3, DIS3L, DIS3L2, DISP1, DIXDC1, DKK1, DKK3, DLAT, DLC1, DLD, DLEC1,
DLEU1, DLEU7, DLG1, DLG2, DLG4, DLG5, DLGAP1, DLGAP4, DLL3, DLST, DLX4, DLX5, DLX6, DMAC2L, DMAP1, DMBT1, DMBX1, DMD, DMGDH, DMRT1, DMRT2, DMRTC2, DMTF1, DMWD, DMXL2,
DNA2, DNAAF1, DNAAF10, DNAAF11, DNAAF19, DNAAF2, DNAAF3, DNAAF4, DNAAF5, DNAAF6, DNAAF8, DNAAF9, DNAH10, DNAH11, DNAH12, DNAH14, DNAH5, DNAH6, DNAH7, DNAH8, DNAI1, DNAI3, DNAI4, DNAI7, DNAJA1,
DNAJA3, DNAJB1, DNAJB11, DNAJB12, DNAJB13, DNAJB14, DNAJB2, DNAJB4, DNAJB5, DNAJB6, DNAJB9, DNAJC1, DNAJC10, DNAJC11, DNAJC13, DNAJC14, DNAJC16, DNAJC17, DNAJC18, DNAJC19, DNAJC2, DNAJC21, DNAJC24, DNAJC25, DNAJC25-GNG10,
DNAJC27, DNAJC3, DNAJC30, DNAJC5, DNAJC5G, DNAJC6, DNAJC8, DNAL1, DNALI1, DNASE1L1, DNASE2, DND1, DNM1, DNM1L, DNM2, DNM3, DNMBP, DNMT3A, DNMT3B, DNPEP, DNPH1, DNTT, DNTTIP1, DOCK1, DOCK2,
DOCK3, DOCK4, DOCK8, DOCK9, DOHH, DOK7, DOLK, DOLPP1, DONSON, DOP1A, DOP1B, DORIP1, DOT1L, DPAGT1, DPF2, DPF3, DPH1, DPH2, DPH3, DPH5, DPH6, DPH7, DPM1, DPM3, DPP10,
DPP3, DPP4, DPP6, DPP7, DPP8, DPY19L1, DPY19L3, DPY19L4, DPY30, DPYS, DPYSL2, DPYSL3, DR1, DRAM1, DRAM2, DRAP1, DRC10, DRC12, DRC3, DRC5, DRC8, DRC9, DRD2, DRG1, DRG2,
DROSHA, DRP2, DSC1, DSC2, DSCAM, DSCC1, DSCR4, DSCR8, DSE, DSG1, DSG2, DSG3, DSN1, DSP, DST, DSTN, DSTYK, DTD1, DTD2, DTL, DTNA, DTNB, DTNBP1, DTWD1, DTWD2,
DTYMK, DUS1L, DUS2, DUS3L, DUS4L, DUSP1, DUSP10, DUSP11, DUSP12, DUSP14, DUSP18, DUSP21, DUSP23, DUSP29, DUSP3, DUSP6, DUT, DUX4, DUXA, DVL2, DVL3, DXO, DYDC1, DYDC2, DYM,
DYNC1H1, DYNC1I1, DYNC1I2, DYNC1LI1, DYNC1LI2, DYNC2H1, DYNC2I1, DYNC2I2, DYNC2LI1, DYNLL1, DYNLRB1, DYNLT1, DYNLT2B, DYNLT3, DYNLT4, DYRK1A, DYRK1B, DYRK3, DYRK4, DZANK1, DZIP1L, DZIP3, E2F3, E2F4, E2F5,
E2F6, E2F7, E2F8, E4F1, EAF1, EAF2, EAPP, EARS2, EBAG9, EBF1, EBF4, EBI3, EBLN1, EBLN2, EBNA1BP2, EBP, EBPL, ECD, ECE2, ECHDC2, ECI2, ECPAS, ECSCR, ECSIT, ECT2L,
EDARADD, EDC3, EDEM1, EDEM2, EDEM3, EDF1, EDIL3, EDN1, EDN2, EDNRA, EDRF1, EEA1, EED, EEF1A1, EEF1AKMT1, EEF1AKMT2, EEF1AKMT3, EEF1AKMT4, EEF1AKMT4-ECE2, EEF1B2, EEF1D, EEF1E1, EEF1E1-BLOC1S5, EEF1G, EEF2,
EEF2K, EEFSEC, EFCAB10, EFCAB11, EFCAB12, EFCAB13, EFCAB14, EFCAB6, EFCAB7, EFCAB8, EFEMP2, EFHB, EFHC1, EFNA1, EFNA3, EFNA4, EFNA5, EFNB2, EFNB3, EFR3A, EFTUD2, EGFL6, EGLN2, EGLN3, EGR1

Transcription factor: XBP1 (X-box binding protein 1)
